DYNC1LI1
Homo sapiens, miEAA, NPInter mature

microRNAs (23):
- hsa-miR-134-5p
- hsa-miR-141-3p
- hsa-miR-143-3p
- hsa-miR-154-3p
- hsa-miR-186-3p
- hsa-miR-190a-5p
- hsa-miR-190b-5p
- hsa-miR-200a-5p
- hsa-miR-29a-5p
- hsa-miR-29b-2-5p
- hsa-miR-302d-3p
- hsa-miR-30b-3p
- hsa-miR-30d-3p
- hsa-miR-30e-3p
- hsa-miR-3118
- hsa-miR-323a-3p
- hsa-miR-330-3p
- hsa-miR-429
- hsa-miR-4770
- hsa-miR-495-3p
- hsa-miR-5688
- hsa-miR-6088
- hsa-miR-6835-3p
